# abnormal mitotic chromosome condensation

Organism: Schizosaccharomyces pombe
Source: PomBase single-locus phenotype annotations

A cellular process phenotype observed in the vegetative growth phase of the life cycle in which mitotic chromosome condensation is abnormal.

Genes whose perturbation gives this phenotype (14):
- ark1 (aurora kinase): ark1-as3 (amino_acid_mutation, Not assayed or wild type, microscopy) PMID:28825727; ark1-as3 (amino_acid_mutation, Not assayed or wild type, Other) PMID:28825727
- cnd1 (condensin complex non-SMC subunit Cnd1): cnd1-L685P (amino_acid_mutation, Not assayed or wild type, microscopy) PMID:25764183; cnd1-L331P (amino_acid_mutation, Not assayed or wild type, microscopy) PMID:25764183; cnd1::ura4+ (disruption, Not assayed or wild type, cell growth assay) PMID:10485849; 4 more
- cnd2 (condensin complex non-SMC subunit Cnd2): cnd2-CN385 (unknown, Not assayed or wild type, cell growth assay) PMID:10485849; cnd2-A708V (amino_acid_mutation, Not assayed or wild type, microscopy) PMID:25764183; cnd2::ura4+ (disruption, Not assayed or wild type, cell growth assay) PMID:10485849
- cnd3 (condensin complex non-SMC subunit Cnd3): cnd3-AID (fusion_or_chimera, Knockdown, microscopy) PMID:28825727; cnd3-W717R (amino_acid_mutation, Not assayed or wild type, microscopy) PMID:25764183; cnd3-Y669N (amino_acid_mutation, Not assayed or wild type, microscopy) PMID:25764183; 9 more
- cut14 (condensin complex SMC subunit Smc2): cut14-296 (unknown, Not assayed or wild type, microscopy) PMID:15507118; cut14-587 (unknown, Not assayed or wild type, microscopy) PMID:15507118; cut14-208 (amino_acid_mutation, Not assayed or wild type, Electrophoretic mobility shift assay data) PMID:9285594
- cut3 (condensin complex SMC subunit Smc4): cut3-T19A (amino_acid_mutation, Overexpression, microscopy) PMID:10485849; cut3-477 (amino_acid_mutation, Not assayed or wild type, Electrophoretic mobility shift assay data) PMID:9285594; cut3-T19A,T51A,T86A (amino_acid_mutation, Overexpression, microscopy) PMID:10485849
- mbx2 (MADS-box transcription factor): mbx2+ (wild_type, Overexpression, microscopy) PMID:23695302
- pim1 (RCC1 family Ran GEF): pim1-46 (unknown, Not assayed or wild type, microscopy) PMID:1855255
- prr1 (stress-responsive DNA-binding transcription factor Prr1): prr1+ (wild_type, Overexpression, microscopy) PMID:23695302
- res2 (MBF transcription factor complex subunit Res2): res2+ (wild_type, Overexpression, microscopy) PMID:23695302
- sds22 (serine/threonine protein phosphatase PP1 regulatory subunit Sds22): sds22delta (deletion, microscopy) PMID:1846086
- sim3 (CENP-A chaperone, NASP family, Sim3): sim3-143 (amino_acid_mutation, Not assayed or wild type, microscopy) PMID:18158900; sim3-205 (amino_acid_mutation, Not assayed or wild type, microscopy) PMID:18158900
- toe1 (protein toe1): toe1+ (wild_type, Overexpression, microscopy) PMID:23695302
- zas1 (transcription regulator Zas1): zas1-w5 (amino_acid_mutation, Not assayed or wild type, microscopy) PMID:29735745

Further genes annotated to more specific terms (8):
top2, fbh1, bir1, rae1, hrp1, cut15, fas2, cdc20

Identifier: FYPO:0000214
Synonyms: abnormal mitotic chromosome condensation during vegetative growth
Parent terms: is a abnormal mitotic sister chromatid segregation; is a abnormal chromosome condensation
Child terms with annotated genes: decreased mitotic chromosome condensation (13); abolished mitotic chromosome condensation (3); abolished intra-arm chromosome contact change during mitosis (3); premature mitotic chromosome condensation (1)
